# Trismus-pseudocamptodactyly syndrome

Organism: Homo sapiens
Source: Orphanet rare diseases and associated genes

A rare, genetic, distal arthrogryposis characterized by pseudocamptodactyly, mild foot deformities, moderately short stature, and short muscles and tendons resulting in a limited range of motion of the hands, legs, and mouth, the later presenting with trismus.

Associated genes (1):
- MYH8 (myosin heavy chain 8): disease-causing germline mutation(s), PMID:17041932 PMID:18049072

Identifier: ORPHA:3377
Parent terms: is a Distal arthrogryposis
